Trifluridine
Homo sapiens, DSigDB

Evidence: approved drug, PubChem bioassay activity

Targets (14):
- JAK2 (Janus kinase 2)
- BARD1 (BRCA1 associated RING domain 1)
- NFKB1 (nuclear factor kappa B subunit 1)
- MAP1LC3A (microtubule associated protein 1 light chain 3 alpha)
- RELA (RELA proto-oncogene, NF-kB subunit)
- DRD3 (dopamine receptor D3)
- MDM4 (MDM4 regulator of p53)
- TDP1 (tyrosyl-DNA phosphodiesterase 1): Potency 0.13 uM; Potency 0.1636 uM; Potency 0.1679 uM; Potency 0.335 uM
- NCOA3 (nuclear receptor coactivator 3)
- BRCA1 (BRCA1 DNA repair associated)
- MDM2 (MDM2 proto-oncogene)
- APP (amyloid beta precursor protein)
- TP53 (tumor protein p53): Potency 2.9849 uM; Ratio Potency (uM) 5.15744 uM
- NCOA1 (nuclear receptor coactivator 1)
